Woodhouse-Sakati syndrome
Homo sapiens, GenCC gene-disease validity submissions

Identifier: MONDO:0009419

Genes (1):
- DCAF17 (DDB1 and CUL4 associated factor 17): strong (autosomal recessive, Ambry Genetics); definitive (autosomal recessive, ClinGen) PMID:19026396 PMID:20507343; strong (autosomal recessive, Genomics England PanelApp); strong (autosomal recessive, Labcorp Genetics (formerly Invitae)) PMID:378974 PMID:19026396; 3 more
